GO term: phosphatidylinositol-5-phosphate binding
Species: Sus scrofa
Database: Gene Ontology annotations
Description: Binding to phosphatidylinositol-5-phosphate, a derivative of phosphatidylinositol in which the inositol ring is phosphorylated at the 5' position.
Identifier: GO:0010314
Parent terms: is a anion binding; is a phosphatidylinositol phosphate binding
Aspect: molecular function
Evidence codes: IBA biological aspect of ancestor; IEA electronic annotation

Genes annotated directly (2):
- PLEKHA5 (pleckstrin homology domain containing A5): enables, IBA; IEA
- SESTD1 (SEC14 and spectrin domain containing 1): enables, IBA

Genes annotated directly: enables, IEA (9):
- PLCZ1 (phospholipase C zeta 1)
- RUBCNL (rubicon like autophagy enhancer)
- RS1 (retinoschisin 1)
- LANCL2 (LanC like glutathione S-transferase 2)
- OBSCN (obscurin, cytoskeletal calmodulin and titin-interacting RhoGEF)
- SNX24 (sorting nexin 24)
- PHLDA3 (pleckstrin homology like domain family A member 3)
- PLA2G4E (phospholipase A2 group IVE)
- SAP30L (SAP30 like)
